Relations of Homo sapiens IQGAP3 in MSigDB transcription factor motif sets, through Pathway Commons

IQGAP3 has its expression controlled by ATF3; FOXJ1; HNF1A; LEF1; POU3F2.